Gene list: MSH6
Organism: Homo sapiens
Source: Harmonizome dataset MSigDB Cancer Gene Co-expression Modules
Set type: co-expressed gene
Association: gene-gene associations by co-expression of genes across collections of microarray samples
Measurement: gene expression by microarray or RNA-seq
mutS homolog 6. This gene encodes a member of the DNA mismatch repair MutS family. In E. coli, the MutS protein helps in the recognition of mismatched nucleotides prior to their repair. A highly conserved region of approximately 150 aa, called the Walker-A adenine nucleotide binding motif, exists in MutS homologs. The encoded protein heterodimerizes with MSH2 to form a mismatch recognition complex that functions as a bidirectional molecular switch that exchanges ADP and ATP as DNA mismatches are bound and dissociated. Mutations in this gene may be associated with hereditary nonpolyposis colon cancer, colorectal cancer, and endometrial cancer. Transcripts variants encoding different isoforms have been described. [provided by RefSeq, Jul 2013] (NCBI Entrez Gene Database, 2956)
Link: http://www.broadinstitute.org/gsea/msigdb/cards/GNF2_MSH6

Genes (31):
ADSL, CCT2, CCT3, CCT4, CSE1L, GMPS, GNL3, H2AZ1, HNRNPA2B1, IARS1, ITGB3BP, LIG1, LRPPRC, MAD2L1, MCM3, MLH1, MRPL42, MRPS27, MSH2, MSH6, MTHFD2, PAICS, PPP1CC, PRKDC, RAN,
RANBP1, RFC3, RFC4, SNRPE, SNRPF, TCP1
